Gene list: PC(18:2(9Z,12Z)/18:4(6Z,9Z,12Z,15Z))
Species: Homo sapiens
Database: Harmonizome dataset HMDB Metabolites of Enzymes
Link: http://www.hmdb.ca/metabolites/HMDB08142
Set type: metabolite
Association: protein-metabolite associations by manual literature curation
Measurement: association by literature curation

Genes (77):
ABCB4, APOA5, ARFGAP1, ATP10A, ATP10B, ATP10D, ATP11A, ATP11B, ATP11C, ATP8A1, ATP8A2, ATP8B1, ATP8B2, ATP8B3, ATP8B4, ATP9A, BDH1, CEPT1, CHKA, CHPT1, CLC, LCAT, LPCAT1, LPCAT2, LPCAT3,
LRAT, LYPLA1, LYPLA2, MOGAT2, PCTP, PCYT1A, PCYT1B, PEBP1, PEBP4, PEMT, PITPNA, PITPNB, PITPNM1, PITPNM2, PITPNM3, PLA2G10, PLA2G12A, PLA2G12B, PLA2G15, PLA2G1B, PLA2G2A, PLA2G2C, PLA2G2D, PLA2G2E, PLA2G2F,
PLA2G3, PLA2G4A, PLA2G4B, PLA2G4C, PLA2G4D, PLA2G4E, PLA2G4F, PLA2G5, PLA2G6, PLB1, PLCD3, PLD1, PLD2, PLD3, PLD4, PLD6, PLSCR1, PLSCR2, PLSCR3, PLSCR4, PLSCR5, PLTP, PNPLA6, PTDSS1, SCGB1A1,
SGMS1, SGMS2
